# Reduced intrathoracic adipose tissue

Organism: Homo sapiens
Source: Human Phenotype Ontology gene annotations

An abnormally reduced amount of adipose tissue in the thoracic cavity.

Genes with this phenotype in their diseases (2):
- BSCL2 (BSCL2 lipid droplet biogenesis associated, seipin): congenital generalized lipodystrophy type 2 (OMIM:269700)
- AGPAT2 (1-acylglycerol-3-phosphate O-acyltransferase 2): congenital generalized lipodystrophy type 1 (OMIM:608594)

Identifier: HP:0003809
Parent terms: is a Decreased adipose tissue
